Organism: Rattus norvegicus
Source: Rat Genome Database disease ontology annotations
Evidence codes: ISO sequence orthology

Genes annotated directly (1):
- Pon1 (paraoxonase 1): ISO from CTD PMID:15982977

Further genes annotated to more specific terms (2):
- Il12b (interleukin 12B)
- Tnf (tumor necrosis factor)

Disease: Agricultural Workers' Diseases
Diseases in persons engaged in cultivating and tilling soil, growing plants, harvesting crops, raising livestock, or otherwise engaged in husbandry and farming. The diseases are not restricted to farmers in the sense of those who perform conventional farm chores: the heading applies also to those engaged in the individual activities named above, as in those only gathering harvest or in those only dusting crops.
Identifier: DOID:9006538
Synonyms: Agricultural Worker's Disease; Agricultural Worker Disease; Agricultural Worker Diseases; Agricultural Workers Disease
Parent terms: is a Occupational Diseases
Child terms with annotated genes: farmer's lung (2)
